Organism: Homo sapiens
Source: Gene Ontology annotations
Aspect: biological process
Evidence codes: IDA direct assay; IEA electronic annotation; ISS sequence or structural similarity

Genes annotated directly (5):
- ADA (adenosine deaminase): involved in, IEA
- NT5C (5', 3'-nucleotidase, cytosolic): involved in, ISS; IEA
- NT5C1A (5'-nucleotidase, cytosolic IA): acts upstream of or within, IDA PMID:11133996 | involved in, IDA PMID:11133996
- PNP (purine nucleoside phosphorylase): acts upstream of or within, IDA PMID:6771276 | involved in, IDA PMID:6771276
- XDH (xanthine dehydrogenase): involved in, IEA

GO term: dAMP catabolic process
The chemical reactions and pathways resulting in the breakdown of dAMP, deoxyadenosine monophosphate (2'-deoxyadenosine 5'-phosphate).
Identifier: GO:0046059
Synonyms: dAMP breakdown; dAMP catabolism; dAMP degradation
Parent terms: is a purine deoxyribonucleotide catabolic process; is a purine deoxyribonucleoside monophosphate catabolic process; is a dAMP metabolic process
